Disease: malignant renovascular hypertension
Species: Drosophila melanogaster
Database: Alliance of Genome Resources disease annotations
Identifier: DOID:13730
Parent terms: is a malignant hypertensive renal disease; is a malignant secondary hypertension
Evidence codes: IEA electronic annotation

Associated genes (3):
- Pkg21D (Protein kinase, cGMP-dependent at 21D): marker via orthology, IEA based on Prkg2 (Rno)
- CG10939 (uncharacterized protein): marker via orthology, IEA based on Nherf1 (Rno)
- Nhe2 (Na[+]/H[+] hydrogen exchanger 2): marker via orthology, IEA based on Slc9a3 (Rno)
